Organism: Xenopus laevis
Source: Alliance of Genome Resources disease annotations
Evidence codes: IEA electronic annotation

Associated genes (2):
- pfkm.L (phosphofructokinase, muscle L homeolog): implicated via orthology, IEA based on PFKM (Hsa)
- pfkm.S (phosphofructokinase, muscle S homeolog): implicated via orthology, IEA based on PFKM (Hsa)

Disease: glycogen storage disease VII
A glycogen storage disease that is characterized by exercise intolerance, muscle cramping, exertional myopathy, and compensated hemolysis and that has material basis in homozygous or compound heterozygous mutation in the PFKM gene, which encodes muscle phosphofructokinase, on chromosome 12q13.
Identifier: DOID:11721
Synonyms: glycogenosis 7; Glycogen storage disease 7; glycogen storage disease type VII; GSD7; GSD VII; muscle phosphofructokinase deficiencies
Parent terms: is a autosomal recessive disease; is a glycogen storage disease; is a muscular dystrophy
